Set: ribosome biogenesis (GO:0042254)
Species: Caenorhabditis elegans
Database: WormEnrichr library GO Biological Process AutoRIF
Set type: genes linked to the term through PubMed papers that mention both

Genes (32):
ced-13 cep-1 daf-16 daf-2 dao-5 egl-1 egl-45 F15E6.3 fasn-1 ftt-2 iars-1 ifg-1 kin-10 kin-3 let-756 lin-14 lin-35 mrpl-36 ncl-1 nog-1 nrde-3 pal-1 par-5 pha-4 pod-2
pro-2 rop-1 rps-16 rsks-1 slr-2 smu-2 tcer-1
